Transcription factor: HOXA11 (homeobox A11)
Species: Homo sapiens
Database: ChEA3 tissue library, other lower GI
Content: genes co-expressed with the factor in samples of this tissue

Co-expressed genes (300):
PTK7, SULF2, ZNF516, NFATC4, CACNA1G, PHLDB1, STIM1, SDK1, PLOD1, STRA6, OSR2, COL7A1, NLGN2, NPR2, MFGE8, FKBP10, ECM1, PCOLCE, STK36, CHST3, CNTNAP1, TSHZ3, P4HA2, ADAM33, MAP3K12,
PIP4K2B, SERPINH1, CPXM1, WT1, MOXD1, FOXL2NB, TBL1X, ISLR, APCDD1, ARHGEF17, SLC24A3, SALL1, SYNGAP1, DLG4, RARG, CD248, PKD1L2, ELK1, OLFML3, GABBR1, TMEM132C, TEAD2, HOXA10, BMP1, ADCY3,
CRTAP, SHISA6, GPSM1, MXRA7, PDGFRB, TBX2, PYROXD2, LSS, HOXD10, FBXO41, NES, EPHB6, TSPAN9, EFEMP2, GDF7, AC009336.19, DBN1, PTPRS, ANXA5, OLFML2B, TULP3, GLI1, CRMP1, UBAP2L, ATXN10,
HGSNAT, MAGED1, DPYSL4, TMEM198B, FADS2, TNPO2, ALDH1A2, RTL5, SNAI2, TPST1, NR2F2, PLXND1, SLC4A3, CDK2AP1, UBE2Z, DNM1, LAMC3, AC073465.1, TBC1D16, SMO, TSPAN5, CALML6, LMO4, SPON2, LCNL1,
RCOR2, EFS, NISCH, FSCN1, DTX3, HOXD9, PTH1R, NXN, ZCCHC24, CTSF, ZNF362, RP11-344N17.15, POLR2A, BBS1, PLCG1, SMPD4, MARVELD1, UBQLN4, SAE1, TWIST2, ZNF512B, GLT8D1, STRADA, PHF13, THY1,
SLC12A4, MAGEC3, TRO, SH3PXD2B, BASP1, TSSK5P, COL6A1, GGT7, HOXA9, C6orf89, QSOX2, NUMBL, ZFYVE21, ZNF618, PCED1A, STT3A, IFFO1, ZBTB46, FOXL2, VPS39, DUSP7, OLFM1, MXRA8, RANBP10, LAPTM4A,
LDB2, RFTN1, EFNB3, UAP1L1, EMILIN3, CUL7, CD81, VASN, CDKN2C, ZYX, ARMCX2, JAZF1, VIM, SNCAIP, TMEM184B, ADAMTS10, EBF4, TBX3, RNF144A, TMEM43, TMEM132B, EFHD1, KCTD15, ULK1, CLIP3,
TXLNA, FBLN2, UBFD1, PARM1, GANAB, LY6E, TUBG2, PHC1, RP11-242D8.3, WNT2, PRCP, MRC2, GPC1, GNB3, SH3PXD2A, GPR173, NXF1, RASA3, FGD1, PTCH1, COLGALT1, SEC61A1, ASAP3, PRRX1, SLC44A2,
SLC1A4, LRRC8A, EHD2, SLC26A10P, C14orf132, CIZ1, ADH5, HPSE2, PTX4, SIN3B, USP21, P3H3, RCC2, ADRA2C, AHDC1, BACE1, OBSL1, AL589743.1, CELSR1, CACNB3, CREB3L2, FAM86MP, ATXN7L2, MASP1, FBLN1,
CTSK, CPZ, GTF3C1, C1QTNF6, CAMKK1, ZNF275, HHIPL1, UCN2, PLPP1, FAM53B, EDC3, MMP14, KAT2A, ZMIZ1, PHC1P1, ADAMTS12, CILP, OSBPL5, RNF4, INTS3, TUB, ADGRA2, TSKU, HAND2, MAP4,
FAP, SPARC, UBE2CP2, SHC1, COL1A1, SYDE1, FAM156A, HOXD11, CLUHP10, SLC35E2B, POLDIP3, NCOA5, MAST2, TSPYL2, IGFBP4, GDF11, DAB2, APEX1, PAMR1, PLPPR2, ERCC3, KIF26B, ZNF251, ZNF532, DDX39B,
RASL11B, IP6K2, SMARCD3, NCKAP5L, CD276, FANCG, TPD52L2, DCTD, SLC9A5, PIANP, MATCAP1, OR7E154P, MMP2, NFE2L1, RP4-614C10.1, USP22, S1PR3, GPR161, GNL1, RHBDF1, RP11-347C18.4, QPCT, AP2A1, HEYL, SCN5A
